# GLI2

Organism: Homo sapiens
Source: miEAA, TransmiR Transcription factors precursor

microRNAs (43):
hsa-mir-4651 hsa-mir-7106 hsa-mir-555 hsa-mir-4738 hsa-mir-30c-1 hsa-mir-4512 hsa-mir-4485 hsa-mir-6766 hsa-mir-6780b hsa-mir-933 hsa-mir-6806 hsa-mir-3140 hsa-mir-12136 hsa-mir-3940 hsa-mir-1303 hsa-mir-1278 hsa-mir-3162 hsa-mir-3662 hsa-mir-6793 hsa-mir-3913-1 hsa-mir-1291 hsa-mir-335 hsa-mir-4706 hsa-mir-4438 hsa-mir-5094
hsa-mir-6751 hsa-mir-7111 hsa-mir-3198-2 hsa-mir-5087 hsa-mir-6797 hsa-mir-3909 hsa-mir-4999 hsa-mir-6759 hsa-mir-4453 hsa-mir-3655 hsa-mir-4642 hsa-mir-5004 hsa-mir-6758 hsa-mir-4748 hsa-mir-638 hsa-mir-6866 hsa-mir-30e hsa-mir-5009
